Regulator: mmu-miR-703 (microRNA 703)
Species: Mus musculus
Database: RegNetwork

Targets (401):
1700006J14Rik, Abcc4, Abhd17b, Abhd3, Acbd3, Acsl4, Actg1, Adam10, Adam22, Adamts5, Adcy8, Afm, Agfg1, Ahsg, AI597479, Akap7, Aldh1a3, Alk, Ankrd12, Ap1s1, Arap3, Arfip1, Arhgap11a, Arhgap12, Arhgef1,
Arl4a, Arx, Asxl2, Atad2b, Atf7ip, Atg4a, Atp1a1, Atp1b1, Atp2b1, Bahcc1, Bambi, Baz2a, BC021891, Bcl11a, Bcl2, Bcl6, Bean1, Bloc1s4, Bmp3, Bnc2, Brca1, Bri3bp, Cab39, Cabp5, Cacna1d,
Cacna2d1, Cacng3, Calcoco1, Calcr, Calhm4, Camk1d, Cbln4, Ccdc150, Ccdc88a, Ccnc, Ccnl1, Cd47, Cdca4, Cdca7, Cdkn2aip, Cep43, Cep70, Cfap58, Cflar, Chd6, Chtop, Cib1, Clmp, Cmpk1, Cnga2,
Cnot6l, Cnr1, Col1a2, Col25a1, Cpd, Creb1, Cstf3, Ctcf, Ctdspl2, Dclk1, Ddx3x, Ddx42, Dgcr8, Dhx9, Dipk2a, Dkkl1, Dnaja2, Dnajb6, Dnmt1, Dock4, Dock7, Dock9, Dyrk4, Efcab14, Eif1b,
Eif4g2, Elavl1, Elavl2, En1, Epas1, Epc1, Eps15, Erlin2, Esrp1, Ewsr1, F3, Fam135a, Fam169a, Fat1, Fbh1, Fbxl17, Fbxl5, Fbxl7, Fgf18, Fggy, Flot1, Foxd3, Foxg1, Foxk2, Fxr2,
Gabarapl2, Galnt1, Garnl3, Gdpd1, Glg1, Gm13749, Gm16497, Gm5460, Gpc4, Gpr155, Gpr85, Gria2, Grm3, Grm7, Gse1, Gsk3a, Gsk3b, Hdac9, Hdgfl3, Hif1an, Hinfp, Hmgn3, Hmgxb4, Hnrnpa1, Hnrnpa3,
Hnrnpul2, Hs3st2, Hs6st2, Hsph1, Huwe1, Hycc2, Id2, Ier5, Igfbp5, Ikzf2, Ilkap, Insr, Insyn2b, Ipo5, Isl1, Itgb6, Ivns1abp, Jag1, Jakmip2, Kbtbd7, Kdm7a, Kdr, Khdrbs3, Kif23, Kitl,
Klf6, Klf8, Kmt2a, Kmt2b, Kmt5b, Lactb2, Larp4, Lcmt2, Lgalsl, Lsm14b, Luzp2, Magea13, Mapk7, Mapre2, Marcks, Mark3, Mat2a, Mb21d2, Mbtd1, Med1, Med13, Mex3a, Mga, Mindy1, Mrc1,
Mrps25, Msi2, Mta1, Myo5a, Myzap, Naa50, Nbeal1, Nectin3, Nemf, Nfatc1, Nfya, Ngly1, Nhlh2, Nono, Nr2f2, Nr6a1, Nrgn, Nrl, Nup58, Oat, Oaz1, Ogt, Omg, Oser1, Ott,
Pa2g4, Pafah1b1, Pank1, Papolg, Pard6a, Parpbp, Pbrm1, Pcdh15, Pdzrn3, Phf20, Phlpp1, Pias2, Pja2, Plagl2, Plk2, Pnn, Polr3e, Ppm1h, Ppp1r14c, Ppp1r3f, Ppp2r3c, Ppt1, Pptc7, Prkar2b, Prrx1,
Ptbp3, Ptcd1, Ptch1, Ptger4, Pum1, Rad23a, Rbfox1, Rbm33, Rce1, Rcor3, Resf1, Rgs7bp, Rhobtb2, Ric1, Rictor, Rimklb, Rnf11, Rnf20, Rnf24, Rnf7, Rngtt, Ror2, Rpa1, Rps6ka6, Rps6kb1,
Rrn3, Rsbn1, Rspo1, Rufy3, Rxfp2, Ryk, S100a4, Sash3, Satb1, Saxo6, Scaf8, Scml4, Scn9a, Sec62, Selenof, Selenoi, Septin7, Sh3gl3, Six6, Slc25a13, Slc35f1, Slc38a3, Slf2, Slit2, Slitrk1,
Smad4, Smad7, Smap1, Sms, Snap91, Snapc1, Snn, Sos2, Sox2, Spag6, Spty2d1, Srgap3, Srp14, Srp54a, Srsf1, Stag1, Strn3, Stxbp5, Syncrip, Tacc1, Tada3, Taf6, Taok1, Tardbp, Tbc1d8,
Tbx3, Tceal9, Tcf7l2, Tead1, Tead3, Tent4b, Tex26, Tgfbr1, Thap11, Thbd, Thsd7b, Tlcd4, Tle4, Tmcc1, Tmem109, Tmem219, Tmem74b, Tmod1, Tmod2, Tob1, Tox4, Tpm3, Tppp, Tra2b, Traf3,
Traip, Triqk, Trit1, Tspan3, Tubgcp3, Txnip, Ube2h, Ube2k, Ubfd1, Ubtf, Usp47, Ust, Uvssa, Vegfa, Vezf1, Vim, Vmn2r89, Vrk2, Vstm2a, Vtcn1, Wapl, Wasl, Wnt10b, Wwp1, Xpo7,
Xrn2, Ykt6, Zbed4, Zbtb14, Zbtb18, Zbtb39, Zeb2, Zfc3h1, Zfp148, Zfp207, Zfp410, Zfp503, Zfp521, Zfp644, Zfp652, Zfp704, Zfp800, Zfp827, Zfp952, Zic2, Zic3, Znrf1, Zpr1, Zranb2, Zw10,
Zzz3
